Gene set: Nerve - Tibial Male 30-39
Species: Homo sapiens
Database: Enrichr library GTEx Tissues V8 2023
Set type: genes expressed above or below average in a tissue or tissue sample
Resource: https://gtexportal.org/home/

Up-regulated or higher (100):
- EXTL1 (exostosin like glycosyltransferase 1)
- FOXD3 (forkhead box D3)
- SFRP5 (secreted frizzled related protein 5)
- PLLP (plasmolipin)
- SORCS1 (sortilin related VPS10 domain containing receptor 1)
- PRRG3 (proline rich and Gla domain 3)
- TXNL4B (thioredoxin like 4B)
- ARHGAP19 (Rho GTPase activating protein 19)
- ZDHHC8 (zDHHC palmitoyltransferase 8)
- EPB41L2 (erythrocyte membrane protein band 4.1 like 2)
- PTPRU (protein tyrosine phosphatase receptor type U)
- HSPA12A (heat shock protein family A (Hsp70) member 12A)
- TMEM215 (transmembrane protein 215)
- GJC3 (gap junction protein gamma 3)
- CLDN20 (claudin 20)
- EGFL8 (EGF like domain multiple 8)
- FGFBP2 (fibroblast growth factor binding protein 2)
- VWA1 (von Willebrand factor A domain containing 1)
- PLEKHA4 (pleckstrin homology domain containing A4)
- USP53 (ubiquitin specific peptidase 53)
- EHBP1 (EH domain binding protein 1)
- PRX (periaxin)
- NCMAP (non-compact myelin associated protein)
- OTUD7B (OTU deubiquitinase 7B)
- DHH (desert hedgehog signaling molecule)
- GLI1 (GLI family zinc finger 1)
- BMP8B (bone morphogenetic protein 8b)
- NGFR (nerve growth factor receptor)
- GAS2L3 (growth arrest specific 2 like 3)
- SH3TC2 (SH3 domain and tetratricopeptide repeats 2)
- SHC4 (SHC adaptor protein 4)
- ITGA6 (integrin subunit alpha 6)
- KCNK12 (potassium two pore domain channel subfamily K member 12)
- MIA (MIA SH3 domain containing)
- MAPK8IP1 (mitogen-activated protein kinase 8 interacting protein 1)
- TLDC2 (TBC/LysM-associated domain containing 2)
- SECISBP2L (SECIS binding protein 2 like)
- SPTBN5 (spectrin beta, non-erythrocytic 5)
- THSD7A (thrombospondin type 1 domain containing 7A)
- VIT (vitrin)
- CLDN19 (claudin 19)
- NRIP2 (nuclear receptor interacting protein 2)
- ANGPTL7 (angiopoietin like 7)
- ST6GALNAC2 (ST6 N-acetylgalactosaminide alpha-2,6-sialyltransferase 2)
- FOXD2 (forkhead box D2)
- CLCN2 (chloride voltage-gated channel 2)
- KIF19 (kinesin family member 19)
- DCLK3 (doublecortin like kinase 3)
- ARHGAP39 (Rho GTPase activating protein 39)
- PAPLN (papilin, proteoglycan like sulfated glycoprotein)
- LCTL (lactase like)
- CADM4 (cell adhesion molecule 4)
- CDH19 (cadherin 19)
- ARHGEF10 (Rho guanine nucleotide exchange factor 10)
- ABCA8 (ATP binding cassette subfamily A member 8)
- RTKN (rhotekin)
- EMILIN3 (elastin microfibril interfacer 3)
- IL9 (interleukin 9)
- GAL3ST1 (galactose-3-O-sulfotransferase 1)
- EGR2 (early growth response 2)
- FIGN (fidgetin, microtubule severing factor)
- DRP2 (dystrophin related protein 2)
- SLC25A48 (solute carrier family 25 member 48)
- PRICKLE1 (prickle planar cell polarity protein 1)
- CASKIN2 (CASK interacting protein 2)
- COL28A1 (collagen type XXVIII alpha 1 chain)
- LGI4 (leucine rich repeat LGI family member 4)
- ITGB8 (integrin subunit beta 8)
- BIRC7 (baculoviral IAP repeat containing 7)
- LGI2 (leucine rich repeat LGI family member 2)
- SEMA4C (semaphorin 4C)
- IGFBP6 (insulin like growth factor binding protein 6)
- SEMA3B (semaphorin 3B)
- OR6B3 (olfactory receptor family 6 subfamily B member 3)
- AFAP1L2 (actin filament associated protein 1 like 2)
- KANK4 (KN motif and ankyrin repeat domains 4)
- EBF2 (EBF transcription factor 2)
- MPZ (myelin protein zero)
- PTPDC1 (protein tyrosine phosphatase domain containing 1)
- APOD (apolipoprotein D)
- SEMA5A (semaphorin 5A)
- INF2 (inverted formin 2)
- MICALL2 (MICAL like 2)
- PMP22 (peripheral myelin protein 22)
- IL17B (interleukin 17B)
- CNTF (ciliary neurotrophic factor)
- PRIMA1 (proline rich membrane anchor 1)
- SHH (sonic hedgehog signaling molecule)
- SBSPON (somatomedin B and thrombospondin type 1 domain containing)
- OR6B2 (olfactory receptor family 6 subfamily B member 2)
- FOXD1 (forkhead box D1)
- LMTK1 (lemur tail kinase 1)
- WNT6 (Wnt family member 6)
- SMCO3 (single-pass membrane protein with coiled-coil domains 3)
- NEK1 (NIMA related kinase 1)
- FGF4 (fibroblast growth factor 4)
- ENTPD2 (ectonucleoside triphosphate diphosphohydrolase 2)
- SLC2A1 (solute carrier family 2 member 1)
- FMNL3 (formin like 3)
- TMPRSS5 (transmembrane serine protease 5)
